# mantle zone of r4Co

Organism: Mus musculus
Source: Enrichr library Allen Brain Atlas
Set type: genes expressed above or below the brain average in a brain structure
Resource: http://www.brain-map.org/

Up-regulated or higher (301):
Abca4, Abcg8, Acaa2, Ace, ACSM2A, Adam21, Adam29, Adgra2, Adgra3, Adgrf2, Adgrf3, Adgrg3, Adgrg4, Adgrg7, Agbl3, Agmo, Alpl, Ankar, Ankrd29, Ankrd60, Anxa10, Anxa9, Aqp5, Arhgef12, Arhgef19,
Arpc1b, Asb2, Atad2b, Atp4a, Banf2, Bcam, C10ORF76, C11ORF88, C1ORF115, C1rl, C2ORF40, C6ORF165, C8b, C8ORF82, Ca7, Cab39l, Card9, Cass4, Ccdc117, Ccdc157, Ccdc54, Ccdc63, Ccdc85a, Ccr2, Ccr5,
Ccr6, Cd22, Cd48, Cd74, Cdc37, Cdh17, Cdh3, Cenph, Cep70, Cfap65, Cfb, Chrac1, Chst14, Ckap2, Cldn1, Cldn2, Clec4n, Col8a1, Col8a2, Col9a3, Colec12, Creb5, Cryba2, CST9L, Ctnna1,
Cxcr5, CXORF65, CYP2F1, Cysltr1, DAZ2, Dcaf4, Ddx60, Dennd10, Dipk1c, Dmrt3, Dnajb13, Dnajc19, Dnajc5g, Dnase1l3, Dqx1, Dtna, Edar, Eef1akmt2, Eif2a, Elf2, Elmo3, Emx2, Eng, Entpd2, Ephx1,
Ercc6l, Etfrf1, Etv2, Evx2, Ezr, F11r, F13a1, Fam180a, Fancm, Fbn1, Fbxl21, Fbxw8, Fcer1a, Fcgrt, Fkbp7, Fmn1, Fmo4, Folr1, Foxd1, Foxd4, Frmpd1, Fzd4, Gbp2, Gdf5, Gldn,
Gnat3, Gng5, Gosr1, Gpr119, Gpr174, Gprc5c, Grxcr2, Gsx1, Gzma, Hic1, Hmgcs2, Hoga1, Hoxa9, Hoxd8, Hpdl, Hpgd, Hsf2, Id1, Igf2bp2, Il6, Inhbb, Irf1, Itih2, Kank2, Kcne2,
Kcnj13, Kcnk7, Kcnq4, Laptm4a, Lcorl, Ldaf1, Lgals3, Lif, Lim2, Lmx1b, LOC81691, Lpp, Lpxn, Lrat, Lrp5, Lypd3, Mad2l2, Mageb1, Mapk1ip1l, Mavs, Mex3a, Miga1, Mmut, Mr1, Mrc2,
Mrpl1, Ms4a3, Msr1, Mthfd1l, Naalad2, Naf1, Nbr1, Ncr1, Ndp, Nell1, Nemp1, Nfya, Ngfr, Nol10, Notch2, Npff, Nrm, Nrtn, Nudt7, Nup210, Ooep, OR11L1, Or51b6, Or51s1, Or52d1,
Or6k2, Pag1, Parp4, Pbxip1, Pcolce, Pggt1b, Pigv, Pik3cg, Pipox, Pkn2, Pold4, Pomc, Pou2f3, Prkd3, Prlr, Prpf4, Pth1r, Ptpn6, Pygm, Rbp1, Rinl, Rptn, Rpusd4, Rtel1, Rtl4,
S1pr3, Scnn1b, Serpinh1, Slc16a4, Slc16a9, Slc22a14, Slc22a4, Slc24a5, Slc25a31, Slc26a2, Slc2a10, Slc2a5, Nat2, Slc39a2, Slc46a1, Slc6a18, Slco1c1, Smc1b, Snx24, Sod3, Sorbs3, Sostdc1, Spag6, Spatc1, Sprr3,
Spryd4, Sspo, Steap4, Stil, Stk17b, Strc, Stxbp3, Styk1, Suv39h2, Svep1, Syce3, Synrg, Taar5, Taf4b, Taf5, Tax1bp3, Tbc1d7, Tbxa2r, Tek, Timd4, Tll1, Tlx1, TMEM110-MUSTN1, Tmem154, Tmem232,
Tmem245, Tmem39b, Tmem95, Tor3a, TP53BP2, Trpm3, Trpv4, Tssc4, Tssk3, Ttc12, TTC30A, Tube1, Ube2d2a, Ube2t, Ube3b, Ubxn10, Unc13c, Unc13d, Wdr86, Wdsub1, Wfdc2, Wls, Xkr8, Yipf6, Zfp488,
ZNF267

Down-regulated or lower (300):
Aatf, Dcc, Abi1, Actr8, Adcyap1r1, Adgra1, Aff4, Agl, Agpat1, Prg3, Akap11, Anapc5, Anapc7, Hap1, Arhgef10l, Arl16, Arnt2, Arvcf, Astn1, Ate1, Atp13a2, Atp2b4, Atp8a1, B3GNT1, B4galnt2,
Bank1, Bbs4, Begain, Bhlhb9, Bmf, Brd1, Bsdc1, Btrc, C11ORF73, C12ORF45, C12ORF50, C19ORF66, C6ORF62, Cacna1e, Camkk1, Cbln2, Cdh10, Cdh13, Cdk4, Cer1, Chd5, Chfr, Chrm3, Cib2, Cidea,
Clcn1, Clcn2, Clcnkb, Cnn2, Cnnm1, Cntnap4, Copg2, Cpne6, Creg2, Csmd3, Cspg5, Ctns, Dbndd2, Dcaf7, Dguok, Dhx9, Donson, Dpp10, Dpysl5, Dusp10, Ehd2, Eid1, Eif3e, Ern2, Erp44,
Esd, Fam120c, Fam50a, Farsb, Fbxl12, Fbxl2, Fbxo10, Fbxo25, Fbxw11, Fbxw2, Fga, Fubp3, Fut7, Gabbr2, Gap43, Garnl3, Gdf3, Gjb3, Gnao1, Gnl2, Golga5, Gpc5, Gpm6a, Gpr107, Gps1,
Grb2, Grid1, Grin3a, Grm7, Gtpbp4, Haus6, Hdgf, Hdgfl3, Helt, Herc1, Hnrnpab, Hpcal4, Ica1l, Ift172, Jpt1, Katnal1, Kcnn3, Kidins220, L1cam, L3mbtl1, Lhfpl4, Limch1, Lmod3, LOC728392, Lrp1b,
Lrrc47, Lrrc4b, Lrrc63, Ly6h, Map6d1, Mapk11, Mboat7, Mecp2, Med12l, Mrpl50, Mrps15, Mtmr4, Mttp, Mycbp2, Myef2, Myo3a, Drg1, Nfatc2, Nfrkb, Nlgn1, Nop58, Npdc1, Nt5c, Nub1, Nudcd1,
Nxph1, Ogfod1, Olfm2, Omp, Oprl1, P4htm, Pabpn1, Pam, Pbrm1, Pcdh11x, Pcdh19, Pcnp, Pdpk1, Pgam5, Phax, Phka1, Phlpp2, Pias2, Pilra, Pitx1, Pja2, Pkd1l1, Pkia, Plcd3, Pld3,
Plp2, Pnck, Pola1, Ppp1cb, Ppp1r1a, Ppp2r1a, Ppp3ca, Prop1, Prrc2b, Psd, Ptbp2, Ptp4a1, Ptprg, Ptprs, Pym1, Rab2a, Rab3gap1, Rarg, Rasgef1a, Rasgrf2, Rbbp7, Reep2, Rgma, Rgs10, Rgs17,
Rgs9, Rhov, Rnf112, Rnf208, Rph3a, Rpl17, Rpl21, Rps14, Rps6ka4, Rtl1, Sack1f, Scn2a, Scn2b, Sdf4, Sema4f, Set, Sez6l, Sgsm2, Sh3glb2, Shc3, Shisa9, Sigirr, Sim2, Sirt1, Slc1a4,
Slc24a3, Slc5a12, Slc7a4, Slf2, Smarca1, Sncaip, Snrpa1, Spock3, Sppl3, Spred3, Sprn, Add1, Srsf3, St6galnac5, St8sia3, Stard4, Stox1, Strn, Stt3b, Sumo1, Sympk, Tafa5, Tfap2c, Tfe3, Timcc,
Timm23, Tll2, Tmeff2, Tmem201, Tmem238, Tmem50a, Tmem79, Tppp, Trerf1, Trim63, Tro, Trp53bp1, Trub2, Tspan7, Ttc7, Ttyh3, Txndc12, Txndc17, Tyw3, Ube2d3, Ube2q2, Ubxn2a, Uchl3, Umps, Unc13a,
Usp14, Usp27x, Usp29, Usp49, Vapa, Vezf1, Vgf, Vstm2b, Wac, Wrnip1, Xpnpep1, Ylpm1, Zcchc12, Zcchc18, Zdhhc17, Zeb1, Zfp1, Zfp523, Zfp628, Zfp74, Zfr2, Zfyve16, Zmym2, ZNF483, ZNF804B
